# phosphate acquisition

Organism: Mus musculus
Source: MouseCyc, ConsensusPathDB

Genes (7):
Acp1 Acp7 Acp2 Acp6 Acp3 Pxylp1 Acp5
